Organism: Rattus norvegicus
Source: Gene Ontology annotations
Aspect: cellular component
Evidence codes: IDA direct assay; IEA electronic annotation; ISO sequence orthology

Genes annotated directly: located in, ISO (12):
Aurka Blm Fblim1 Hnrnpc Hnrnpl Hsf1 Ncapd2 Plcz1 Rad50 Taf1 Tbp Tcl1a

Genes annotated directly: located in, IEA; ISO (4):
Eed Hnf1a Cenpf Ezh2

Shown not to apply (1):
- Plcz1 : located in, IDA PMID:18322275

Further genes annotated to more specific terms (14):
Tet3 LOC134486429 Dppa3 Rif1 Dppa3l4 Akap8 Mettl23 LOC120096627 Slc2a1 Ccna2 Stpg4 LOC120096971 Dppa3l2 Cbx1

GO term: pronucleus
The nucleus of either the ovum or the spermatozoon following fertilization. Thus, in the fertilized ovum, there are two pronuclei, one originating from the ovum, the other from the spermatozoon that brought about fertilization; they approach each other, but do not fuse until just before the first cleavage, when each pronucleus loses its membrane to release its contents.
Identifier: GO:0045120
Parent terms: is a nucleus
Child terms with annotated genes: female pronucleus (15); male pronucleus (13)
